Transcription factor: ZNF521 (zinc finger protein 521)
Species: Homo sapiens
Database: ChEA3 tissue library, ovary
Content: genes co-expressed with the factor in samples of this tissue

Co-expressed genes (300):
LRRC37A6P, TTC6, GPR149, OR2L1P, OR5P3, ALDH7A1P1, TRAV13-2, TEX47, RP11-311D14.1, POLI, ZSCAN5DP, WHAMMP2, ANKRD26P1, GRK7, NKAIN3, MPRIPP1, TRIM24, AKAP3, RP11-483E23.2, ZNF732, SLC22A25, RP11-126O22.9, AC026348.1, ASB14, TXLNB,
SRP72P2, CACNA1E, ELL2P1, KRTAP21-4P, COLEC12, RP11-409K15.1, ATP6AP1L, AC006195.2, RP11-526A4.1, TBL1Y, RP11-249L12.1, SYNDIG1L, RP11-671E7.1, VPS26BP1, STARP1, PATZ1, LRRC34P1, GAPDHP15, AK2P2, RP11-986E7.2, IMP3P2, CEACAMP6, LIPE, CCDC42, CDK3,
MTCO3P31, RP11-134E15.2, IMMTP1, C3orf85, PPP4R1L, CLCA4, DBF4P1, RP11-184I16.3, RP11-106E7.1, AL023875.1, PRSS41, ACKR2, RPL7P52, RP11-578F21.4, RP1-224A6.8, LIPT1P1, UPF3AP2, HNRNPCP1, MESTP3, IFT70A, PTTG3P, CISH, NDST4, RPL23AP74, DNAI1,
GSTM3P2, CRACD, MYH1, RS1, RPL31P60, HLA-J, RP11-622C24.1, HSP90AA4P, RP11-62C3.8, RP1-168P16.3, RP11-1319K7.1, RP11-195E2.2, TPTEP1, DNAJB12, AC004158.1, DCC, RPEP3, KCTD16, ANKRD36BP2, RP11-556O9.4, FBXL13, RP11-440J4.2, RP11-1415C14.4, FTMT, TPH1,
ZFP91-CNTF, OR52L2P, RP3-468K18.7, AC005033.6, CD226, GUCA1A, RP11-155G15.3, VDAC1P1, CCDC144CP, VWA3B, ZNF804B, SSUH2, NPM1P30, JHY, A2ML1, RP11-524L6.2, KRT18P60, BRI3BPP1, CCDC28A, RP11-8H2.1, COL5A3, SMARCA2, TDRD6, EIF4BP3, H3C9P,
SPOCK3, EIF4BP6, TBX5, ATP13A4, MTND1P10, ASTN1, RP11-420K14.6, SESN1, RP11-1277A3.2, KALRN, CTA-963H5.5, KCNJ13, MCOLN2, ZNF774, KIAA1614, TRGV2, DSG4, HMCN1, EFCAB6, SLAMF6, PPFIA4, PTGES3L, DCDC1, GLUD1P3, LDHAL6FP,
RP11-62E14.2, TRIM51FP, HTATSF1P1, KCNH8, MTCO1P28, AL590235.1, FNDC1, SREK1, LAMA2, SPATA32, ADAD2, BNIP3P39, GATAD2B, PLPPR4, TSHZ3, OR5A1, RPS27P25, AC007256.5, INO80C, CTD-2006C1.10, ZC3H10, SLC39A12, GUSBP2, PDZPH1P, KLRF1,
THUMPD1P1, ZSCAN5C, PTPRB, PIP5K1B, GRAMD4P3, AC109486.1, SOX6, GASK1A, ZIC3, RPL7P49, CCDC141, AC017081.1, AC017081.3, AL136097.1, AC009487.6, TCF4, CCDC144BP, COL6A6, XKRX, FRY, RP11-640N20.8, EXD1, SEMA6D, RP11-402J7.2, PPIG,
PRDX2P3, AC002429.5, CTD-3105H18.14, DNAH7, CGREF1, RP11-606M12.1, RNF183, PLCL1, LL0XNC01-221F2.2, DCLK2, AC109829.2, RP1-274L7.4, OR11H13P, RP11-153M7.3, LRRC37A3, ENTR1P2, CRYZP1, SHPRH, EML6, CFAP44, AC243945.1, NUTM2G, ZAR1L, GTSF1, PURA,
TRDN, CADPS, ZC3H4, FCRL4, RNF212B, POLN, TEK, PROB1, PARM1, CARM1LP, RP11-136C24.3, PLXDC1, GZF1, CLEC2A, YPEL2, NAIP, RP5-1052I5.2, EYS, USP42, CORIN, ZNF675, AC018638.1, C11orf65, LRP1B, XIRP2,
PMFBP1, OR51B5, OFD1P17, STAP1, PTP4A2, TAS2R20, DHRS12, ZNF442, AC108925.1, RP11-1223D19.1, GRIA3, XKR3, GABRA1, AC002069.5, TSPAN17, UBE2MP1, GAPDHP55, RP11-231P20.2, STARD5, ZFP69B, ACTR3B, RGS6, SMARCB1, IFT172, RP11-454P7.3,
LLNLF-187D8.1, RP13-177J6.4, DNAH10, ZNF286B, JAG1, CUBN, OR52R1, RPL4P6, RP11-753G20.2, DPRX, SLC8A1, GSG1, CFAP91, OR7E2P, CRISP2, POGZ, AC004813.1, ATP8B4, SLC36A3, ANKRD36B, LEKR1, ADGRB3, CLASP1, HEATR5B, ARHGEF19
